Organism: Homo sapiens
Source: Enrichr library lncHUB lncRNA Co-Expression
Set type: genes whose expression correlates most with the named gene across public RNA-seq samples
Resource: https://amp.pharm.mssm.edu/lnchub/

Genes (100):
ZNF628, OR5BS1, FOXE3, IFI27, PARP10, FNTB, WT1, SEL1L2, UBL7, FOXJ1, ZNF672, KMT5C, CTXN1, BECN2, C19orf84, TVP23A, ZNF16, SLC35G3, OR4K2, RSPO1, ROBO3, SHARPIN, PUF60, ZNF569, CPSF1,
LBHD2, HGH1, WDR25, MAP1S, DPF1, THSD4, FGFR1, HEY2, ERI3, ISYNA1, MECOM, HOXD4, LY6E, CRIP2, OR5W2, GPR27, UBE2S, CYLC2, NXNL2, IRF2BPL, OR9Q1, SIAH2, SHANK1, LY6H, ZC3H3,
NPW, MAF1, TRAPPC9, MTA1, OR1F1, MROH6, ZNF579, GPR132, GMNC, C8orf33, TMEM225, PRKCSH, OR7A10, RAVER1, HOXD3, DYRK1B, NPR1, GRINA, ZBTB42, MDK, HSF1, MSI1, LARGE2, ARHGAP39, SMAD6,
ZNF837, ZNF467, TEX22, PROP1, ARHGEF3, SCRIB, PPM1J, HES4, FBXO21, GOLGA6C, THAP10, GPAA1, TXNL4A, GATA5, VSTM1, SOX17, IFITM1, SLC35G4, TAAR5, MAPK15, GAL, ZNF665, CCDC194, ACR, ZNF516

Set: LINC01879
